# 15538371

Organism: Mus musculus
Source: miEAA, miRBase Pubmed precursor

microRNAs (94):
- mmu-mir-182
- mmu-mir-29c
- mmu-mir-301a
- mmu-mir-195a
- mmu-mir-130a
- mmu-mir-124-2
- mmu-mir-16-2
- mmu-let-7b
- mmu-mir-21a
- mmu-mir-344-1
- mmu-let-7d
- mmu-mir-30b
- mmu-mir-9-2
- mmu-mir-322
- mmu-mir-7a-1
- mmu-mir-181b-2
- mmu-mir-191
- mmu-let-7i
- mmu-mir-134
- mmu-mir-153
- mmu-mir-22
- mmu-mir-127
- mmu-mir-384
- mmu-let-7g
- mmu-mir-29b-2
- mmu-mir-101b
- mmu-mir-129-2
- mmu-mir-30e
- mmu-mir-26a-2
- mmu-mir-23b
- mmu-let-7f-1
- mmu-mir-24-1
- mmu-mir-141
- mmu-mir-7a-2
- mmu-mir-30a
- mmu-let-7c-1
- mmu-mir-17
- mmu-mir-152
- mmu-mir-377
- mmu-mir-93
- mmu-mir-16-1
- mmu-mir-126a
- mmu-mir-382
- mmu-mir-96
- mmu-mir-15a
- mmu-mir-29a
- mmu-let-7a-2
- mmu-mir-29b-1
- mmu-mir-181a-1
- mmu-mir-129-1
- mmu-mir-136
- mmu-mir-124-3
- mmu-mir-380
- mmu-mir-210
- mmu-mir-130b
- mmu-mir-378a
- mmu-mir-140
- mmu-mir-30c-1
- mmu-mir-27b
- mmu-let-7c-2
- mmu-mir-154
- mmu-mir-137
- mmu-mir-26a-1
- mmu-mir-383
- mmu-let-7e
- mmu-let-7a-1
- mmu-mir-375
- mmu-mir-27a
- mmu-mir-9-1
- mmu-mir-101a
- mmu-mir-361
- mmu-mir-24-2
- mmu-mir-32
- mmu-mir-328
- mmu-mir-188
- mmu-mir-200c
- mmu-mir-376a
- mmu-mir-128-1
- mmu-mir-26b
- mmu-mir-15b
- mmu-mir-25
- mmu-mir-425
- mmu-mir-324
- mmu-mir-350
- mmu-mir-379
- mmu-let-7f-2
- mmu-mir-381
- mmu-mir-181b-1
- mmu-mir-30d
- mmu-mir-30c-2
- mmu-mir-124-1
- mmu-mir-9-3
- mmu-mir-23a
- mmu-mir-181a-2
